Organism: Mus musculus
Source: CellMarker 2.0
Tissue: Breast
Condition: Breast Cancer

Marker genes (1):
- Plac8 (placenta-specific 8): experiment (PMID 34030676)

Cell type: Monocyte, Breast, Breast Cancer
Cell Ontology: CL:0000576
Papers: Single-cell transcriptomics reveals the effect of PD-L1/TGF-β blockade on the tumor microenvironment. BMC biology 2021 (PMID 34030676)
